Compound: dihydroergotamine
Species: Homo sapiens
Database: DSigDB
Evidence: text mining of abstracts

Genes named with it (2):
- CALCA (calcitonin related polypeptide alpha): PMID 20561068, 20729756, 22963523, 22841658, 21110235, 23695055
- HTR1B (5-hydroxytryptamine receptor 1B): PMID 22860628, 23583574, 23620146, 23519210, 23815106
